Malignant neoplasm of other specified sites of pancreas
Homo sapiens, DisGeNET, all sources

UMLS: C0153463
Class: Neoplastic Process

Score 0.1 to 0.3 (11):
- APOE (apolipoprotein E)
- CCKAR (cholecystokinin A receptor)
- CCKBR (cholecystokinin B receptor)
- CDK4 (cyclin dependent kinase 4)
- E2F1 (E2F transcription factor 1)
- EZH2 (enhancer of zeste 2 polycomb repressive complex 2 subunit)
- FLT3LG (fms related receptor tyrosine kinase 3 ligand)
- MTOR (mechanistic target of rapamycin kinase)
- MET (MET proto-oncogene, receptor tyrosine kinase)
- RAD51 (RAD51 recombinase)
- TGFA (transforming growth factor alpha)
